Dipodomys agilis: curated Gene Ontology annotations
Source: UniProt-GOA
Evidence codes: ISS sequence or structural similarity

mitochondrial inner membrane (cellular component, GO:0005743)
- MT-CYB (Cytochrome b): located in, ISS
